severe combined immunodeficiency due to LAT deficiency
Homo sapiens, GenCC gene-disease validity submissions

Identifier: MONDO:0044721

Genes (1):
- LAT (linker for activation of T cells): definitive (autosomal recessive, ClinGen) PMID:9489702 PMID:9846483; strong (autosomal recessive, Labcorp Genetics (formerly Invitae)) PMID:27242165 PMID:27522155; strong (autosomal recessive, PanelApp Australia) PMID:10204488 PMID:27242165; supportive (autosomal recessive, Orphanet) PMID:27522155
